Organism: Homo sapiens
Source: Harmonizome dataset CTD Gene-Disease Associations
Set type: disease
Association: gene-disease associations by manual literature curation
Measurement: association by literature curation

Genes (87):
DDIT3 EDN1 ALB REN EDNRB VIM DES F2 AGT SOD1 HPSE ITGB2 NES ICAM1 NPHS2 VEGFA NPHS1 PTGS2 BCL2 TGFB1 BAX CCL2 CASP3 NOS3 HMOX1
CDKN1B CAT TNF CDKN1A GPX1 TGFBR2 IL1B IL4 TIMP1 APOE CASP9 NPPA NPPB MAPK8 FOS NPR1 VCAM1 IL6 SERPINE1 SOD2 IL2 ABCB1 FN1 IGF1 IFNG
AKT1 PPARA KDR FLT1 ANGPT1 NOS2 CASP8 CD2AP BAD GJA1 FASLG RELA COL18A1 RB1 BCL2L1 TGFB2 STAT3 FAS CD44 ACE MAPK3 MAPK1 PPARG CYP1A1 MMP2
CTNNB1 LDLR TP53 DNAJB1 SPP1 CYP1B1 CDKN2A AVP PROCR IGFBP5 GDF15 EDNRA

Set: Nephrosis
Link: http://ctdbase.org/detail.go?type=disease&acc=MESH:D009401
